Organism: Macaca mulatta
Source: Gene Ontology annotations
Aspect: molecular function
Evidence codes: IEA electronic annotation

Genes annotated directly (1):
- LOC106996453 (aldo-keto reductase family 1 member B10): enables, IEA

GO term: indanol dehydrogenase activity
Catalysis of the reaction: indan-1-ol + NAD(P)+ = indanone + NAD(P)H + H+.
Identifier: GO:0047718
Parent terms: is a oxidoreductase activity, acting on the CH-OH group of donors, NAD or NADP as acceptor
